# free ubiquitin chain polymerization

Organism: Gallus gallus
Source: Gene Ontology annotations
Aspect: biological process
Evidence codes: IEA electronic annotation

The process of creating free ubiquitin chains, compounds composed of a large number of ubiquitin monomers. These chains are not conjugated to a protein.

Genes annotated directly (3):
- UBE2K (ubiquitin conjugating enzyme E2 K): involved in, IEA
- PARK2 (parkin RBR E3 ubiquitin protein ligase): involved in, IEA
- TRIM32 (tripartite motif containing 32): involved in, IEA

Identifier: GO:0010994
Parent terms: is a protein polymerization; part of ubiquitin recycling
